Relations of Homo sapiens KIF13B in MSigDB transcription factor motif sets, through Pathway Commons

KIF13B has its expression controlled by MYOD1; NF1; TCF3.